Phenotype: Absent in utero ossification of vertebral bodies
Species: Homo sapiens
Database: Human Phenotype Ontology gene annotations
Identifier: HP:0008435
Parent terms: is a Unossified vertebral bodies

Genes with this phenotype in their diseases (1):
- BMPER (BMP binding endothelial regulator): diaphanospondylodysostosis (OMIM:608022, 2/2)
